Therapeutic Target Database, clinical trial target

Drugs by highest clinical status
Phase 1: SRP-6004

Function: Key calcium ion sensor involved in the Ca(2+)-triggered synaptic vesicle-plasma membrane fusion. Plays a role in the sarcolemma repair mechanism of both skeletal muscle and cardiomyocytes that permits rapid resealing of membranes disrupted by mechanical stress.{ECO:0000250}.
Class: Synaptosomal vesicle fusion pore
Synonyms: Fer1like protein 1; Dystrophyassociated fer1like protein; DYSF
Gene: DYSF
Target: Dysferlin (DYSF)
